esophagus squamous cell carcinoma
Xenopus tropicalis, Alliance of Genome Resources disease annotations

An esophageal carcinoma that derives from epithelial squamous cells located in the esophagus.

Identifier: DOID:3748
Synonyms: esophageal squamous cell carcinoma; oesophagus squamous cell carcinoma; SCC of esophagus; SCC of oesophagus; squamous cell carcinoma of esophagus
Parent terms: is a esophageal carcinoma; is a squamous cell carcinoma; is a Aerodigestive Tract Squamous Cell Carcinoma
Evidence codes: IEA electronic annotation

Associated genes (116):
- erbb4 (erb-b2 receptor tyrosine kinase 4): implicated via orthology, IEA based on ERBB4 (Hsa) | marker via orthology, IEA based on ERBB4 (Hsa)
- cxcl8a (C-X-C motif chemokine ligand 8a gene 1): marker via orthology, IEA based on CXCL8 (Hsa)
- ptch1 (patched 1): marker via orthology, IEA based on PTCH1 (Hsa)
- kmt2d (lysine methyltransferase 2D): implicated via orthology, IEA based on KMT2D (Hsa)
- tet2 (tet methylcytosine dioxygenase 2): implicated via orthology, IEA based on TET2 (Hsa) | marker via orthology, IEA based on TET2 (Hsa)
- mhc1-uba16 (major histocompatibility complex, class 1, UB alpha chain, subfamily 16, member 1): marker via orthology, IEA based on AZGP1 (Hsa)
- mlh1 (mutL homolog 1): implicated via orthology, IEA based on MLH1 (Hsa)
- azin1 (antizyme inhibitor 1): implicated via orthology, IEA based on AZIN1 (Hsa)
- epb41l3 (erythrocyte membrane protein band 4.1-like 3): implicated via orthology, IEA based on EPB41L3 (Hsa)
- mhc1-uba12 (major histocompatibility complex, class 1, UB alpha chain, subfamily 12): marker via orthology, IEA based on AZGP1 (Hsa)
- cxcl2 (C-X-C motif chemokine ligand 2): marker via orthology, IEA based on CXCL8 (Hsa)
- chrna5 (cholinergic receptor nicotinic alpha 5 subunit): marker via orthology, IEA based on CHRNA5 (Hsa) | implicated via orthology, IEA based on CHRNA5 (Hsa)
- mhc1-uba13.4 (major histocompatibility complex, class 1, UB alpha chain, subfamily 13, member 4): marker via orthology, IEA based on AZGP1 (Hsa)
- LOC116406716 (transporter 2, ATP binding cassette subfamily B member): marker via orthology, IEA based on TAP2 (Hsa)
- jak2 (Janus kinase 2 (a protein tyrosine kinase)): marker via orthology, IEA based on JAK2 (Hsa)
- axin1 (axin 1): marker via orthology, IEA based on AXIN1 (Hsa)
- setd5 (SET domain containing 5): marker via orthology, IEA based on SETD5 (Hsa)
- mhc1-uba1.2 (major histocompatibility complex, class 1, UB alpha chain, subfamily 1, member 2): marker via orthology, IEA based on AZGP1 (Hsa)
- xpo1 (exportin 1): marker via orthology, IEA based on XPO1 (Hsa)
- kdm6a (lysine demethylase 6A): marker via orthology, IEA based on KDM6A (Hsa) | implicated via orthology, IEA based on KDM6A (Hsa)
- cyp1b1 (cytochrome P450 family 1 subfamily B member 1): marker via orthology, IEA based on Cyp1b1 (Rno)
- sult1a1 (sulfotransferase family 1A member 1): implicated via orthology, IEA based on SULT1A1 (Hsa)
- htra1 (htra serine peptidase 1): marker via orthology, IEA based on HTRA1 (Hsa)
- LOC101730710 (glutathione S-transferase P 1): implicated via orthology, IEA based on GSTP1 (Hsa)
- tgfbr2 (transforming growth factor beta receptor 2): implicated via orthology, IEA based on TGFBR2 (Hsa)
- gstm1 (glutathione S-transferase mu 1): implicated via orthology, IEA based on GSTM1 (Hsa)
- kdm5b (lysine demethylase 5B): marker via orthology, IEA based on KDM5B (Hsa)
- mhc1-uba6 (major histocompatibility complex, class 1, UB alpha chain, subfamily 6, member 1): marker via orthology, IEA based on AZGP1 (Hsa)
- fgfr4 (fibroblast growth factor receptor 4): implicated via orthology, IEA based on FGFR4 (Hsa)
- pagr1 (PAXIP1 associated glutamate-rich protein 1): marker via orthology, IEA based on PAGR1 (Hsa)
- efnb2 (ephrin B2): marker via orthology, IEA based on EFNB2 (Hsa)
- mmp2 (matrix metallopeptidase 2): marker via orthology, IEA based on MMP2 (Hsa)
- foxa1 (forkhead box A1): implicated via orthology, IEA based on FOXA1 (Hsa)
- mhc1-uba5 (major histocompatibility complex, class 1, UB alpha chain, subfamily 5): marker via orthology, IEA based on AZGP1 (Hsa)
- cxcr4 (C-X-C motif chemokine receptor 4): marker via orthology, IEA based on CXCR4 (Hsa)
- brca1 (breast cancer 1): implicated via orthology, IEA based on BRCA1 (Hsa)
- akt1 (AKT serine/threonine kinase 1): marker via orthology, IEA based on AKT1 (Hsa)
- htra4 (htra serine peptidase 4): marker via orthology, IEA based on HTRA1 (Hsa)
- tp53 (tumor protein p53): implicated via orthology, IEA based on TP53 (Hsa)
- cxcl8b.2 (C-X-C motif chemokine ligand 8b gene 2): marker via orthology, IEA based on CXCL8 (Hsa)
- chrna7 (cholinergic receptor, nicotinic alpha 7): marker via orthology, IEA based on CHRNA7 (Hsa) | implicated via orthology, IEA based on CHRNA7 (Hsa)
- ercc1 (excision repair cross-complementation group 1): marker via orthology, IEA based on ERCC1 (Hsa)
- LOC100490385 (glutathione S-transferase P 1): implicated via orthology, IEA based on GSTP1 (Hsa)
- slc16a10 (solute carrier family 16 member 10): marker via orthology, IEA based on SLC16A10 (Hsa)
- chrnb4 (cholinergic receptor, nicotinic beta 4): marker via orthology, IEA based on CHRNB4 (Hsa)
- cyp1a1 (cytochrome P450 family 1 subfamily A member 1): implicated via orthology, IEA based on CYP1A1 (Hsa)
- kdm4c (lysine (K)-specific demethylase 4C): marker via orthology, IEA based on KDM4C (Hsa) | implicated via orthology, IEA based on KDM4C (Hsa)
- mhc1-uba13 (major histocompatibility complex, class 1, UB alpha chain, subfamily 13, member 1): marker via orthology, IEA based on AZGP1 (Hsa)
- slc1a5 (solute carrier family 1 member 5): marker via orthology, IEA based on SLC1A5 (Hsa)
- runx3 (RUNX family transcription factor 3): marker via orthology, IEA based on RUNX3 (Hsa)
- fat1 (FAT atypical cadherin 1): implicated via orthology, IEA based on FAT1 (Hsa)
- bmp6 (bone morphogenetic protein 6): marker via orthology, IEA based on BMP6 (Hsa)
- calr (calreticulin): implicated via orthology, IEA based on CALR (Hsa)
- ezh2 (enhancer of zeste 2 polycomb repressive complex 2 subunit): marker via orthology, IEA based on EZH2 (Hsa)
- mhc1-uba16.2 (major histocompatibility complex, class 1, UB alpha chain, subfamily 16 member 2): marker via orthology, IEA based on AZGP1 (Hsa)
- mgmt (O-6-methylguanine-DNA methyltransferase): implicated via orthology, IEA based on MGMT (Hsa)
- mhc1-uaa (major histocompatibility complex, class I, UA alpha chain): marker via orthology, IEA based on AZGP1 (Hsa)
- fanca (FA complementation group A): implicated via orthology, IEA based on FANCA (Hsa)
- tet3 (tet methylcytosine dioxygenase 3): marker via orthology, IEA based on TET3 (Hsa)
- bmi1 (BMI1 proto-oncogene, polycomb ring finger): marker via orthology, IEA based on BMI1 (Hsa)
- cyp24a1 (cytochrome P450 family 24 subfamily A member 1): implicated via orthology, IEA based on CYP24A1 (Hsa)
- socs1 (suppressor of cytokine signaling 1): marker via orthology, IEA based on SOCS1 (Hsa)
- junb (jun B proto-oncogene): marker via orthology, IEA based on JUNB (Hsa)
- col14a1 (collagen, type XIV, alpha 1): implicated via orthology, IEA based on COL14A1 (Hsa)
- dcc (DCC netrin 1 receptor): implicated via orthology, IEA based on DCC (Hsa)
- ca12 (carbonic anhydrase XII): marker via orthology, IEA based on CA12 (Hsa)
- wwox (WW domain containing oxidoreductase): implicated via orthology, IEA based on WWOX (Hsa)
- gstt1 (glutathione S-transferase theta 1): implicated via orthology, IEA based on GSTT1 (Hsa)
- runx2 (RUNX family transcription factor 2): marker via orthology, IEA based on RUNX2 (Hsa)
- slc7a5 (solute carrier family 7 member 5): marker via orthology, IEA based on SLC7A5 (Hsa)
- pbx3 (pre-B-cell leukemia homeobox 3): marker via orthology, IEA based on PBX3 (Hsa)
- fes (FES proto-oncogene, tyrosine kinase): implicated via orthology, IEA based on FES (Hsa)
- cbx8 (chromobox 8): marker via orthology, IEA based on CBX8 (Hsa)
- tap2 (transporter 2, ATP-binding cassette, sub-family B (MDR/TAP)): marker via orthology, IEA based on TAP2 (Hsa)
- rictor (RPTOR independent companion of MTOR, complex 2): marker via orthology, IEA based on RICTOR (Hsa) | implicated via orthology, IEA based on RICTOR (Hsa)
- cxcl8a.2 (C-X-C motif chemokine ligand 8a gene 2): marker via orthology, IEA based on CXCL8 (Hsa)
- gpx3 (glutathione peroxidase 3): implicated via orthology, IEA based on GPX3 (Hsa)
- fap (fibroblast activation protein alpha): marker via orthology, IEA based on FAP (Hsa)
- casp8 (caspase 8): marker via orthology, IEA based on CASP8 (Hsa)
- atm (ATM serine/threonine kinase): marker via orthology, IEA based on ATM (Hsa)
- mhc1-uda (major histocompatibility complex, class 1, UD alpha chain): marker via orthology, IEA based on AZGP1 (Hsa)
- ehmt1 (euchromatic histone-lysine N-methyltransferase 1): marker via orthology, IEA based on EHMT1 (Hsa)
- xrcc1 (X-ray repair complementing defective repair in Chinese hamster cells 1): implicated via orthology, IEA based on XRCC1 (Hsa)
- spen (spen family transcriptional repressor): implicated via orthology, IEA based on SPEN (Hsa)
- brca2 (BRCA2, DNA repair associated): implicated via orthology, IEA based on BRCA2 (Hsa)
- krt7 (keratin 7): marker via orthology, IEA based on KRT7 (Hsa)
- mbd4 (methyl-CpG binding domain 4, DNA glycosylase): implicated via orthology, IEA based on MBD4 (Hsa)
- hoxb7 (homeobox B7): marker via orthology, IEA based on HOXB7 (Hsa)
- ephb4 (EPH receptor B4): marker via orthology, IEA based on EPHB4 (Hsa)
- tap1 (transporter 1, ATP-binding cassette, sub-family B (MDR/TAP)): marker via orthology, IEA based on TAP1 (Hsa)
- mmp14 (matrix metallopeptidase 14): marker via orthology, IEA based on MMP14 (Hsa)
- kmt2c (lysine methyltransferase 2C): implicated via orthology, IEA based on KMT2C (Hsa)
- msh2 (mutS homolog 2): implicated via orthology, IEA based on MSH2 (Hsa)
- map3k1 (mitogen-activated protein kinase kinase kinase 1): implicated via orthology, IEA based on MAP3K1 (Hsa)
- dab2ip (DAB2 interacting protein): marker via orthology, IEA based on DAB2IP (Hsa)
- mhc1-uba7.6 (major histocompatibility complex, class 1, UB alpha chain, subfamily 7, member 6): marker via orthology, IEA based on AZGP1 (Hsa)
- mhc1-uba13.3 (major histocompatibility complex, class 1, UB alpha chain, subfamily 13, member 3): marker via orthology, IEA based on AZGP1 (Hsa)
- mhc1-uba16.3 (major histocompatibility complex, class 1, UB alpha chain, subfamily 16, member 3): marker via orthology, IEA based on AZGP1 (Hsa)
- LOC100490728 (major histocompatibility complex class I-related gene protein-like): marker via orthology, IEA based on AZGP1 (Hsa)
- fubp1 (far upstream element binding protein 1): marker via orthology, IEA based on FUBP1 (Hsa)
- clptm1l (CLPTM1-like): implicated via orthology, IEA based on CLPTM1L (Hsa) | marker via orthology, IEA based on CLPTM1L (Hsa)
- mmp9.2 (matrix metallopeptidase 9 gene 2): marker via orthology, IEA based on MMP9 (Hsa)
- ptprt (protein tyrosine phosphatase receptor type T): implicated via orthology, IEA based on PTPRT (Hsa)
- mhc1-uba4 (major histocompatibility complex, class 1, UB alpha chain, subfamily 4): marker via orthology, IEA based on AZGP1 (Hsa)
- mhc1-uba2.2 (major histocompatibility complex, class 1, UB alpha chain, subfamily 2, member 2): marker via orthology, IEA based on AZGP1 (Hsa)
- kat2b (K(lysine) acetyltransferase 2B): marker via orthology, IEA based on KAT2B (Hsa)
- ehmt2 (euchromatic histone-lysine N-methyltransferase 2): marker via orthology, IEA based on EHMT2 (Hsa)
- tert (telomerase reverse transcriptase): implicated via orthology, IEA based on TERT (Hsa)
- idh2 (isocitrate dehydrogenase 2 (NADP+), mitochondrial): implicated via orthology, IEA based on IDH2 (Hsa)
- grb7 (growth factor receptor bound protein 7): marker via orthology, IEA based on GRB7 (Hsa)
- cdkn2b (cyclin-dependent kinase inhibitor 2B): implicated via orthology, IEA based on CDKN2B (Hsa)
- mhc1-uca (major histocompatibility complex, class 1, UC alpha chain): marker via orthology, IEA based on AZGP1 (Hsa)
- dpp4 (dipeptidyl-peptidase 4): marker via orthology, IEA based on DPP4 (Hsa)
- lzts1 (leucine zipper, putative tumor suppressor 1): implicated via orthology, IEA based on LZTS1 (Hsa)
- runx1 (RUNX family transcription factor 1): implicated via orthology, IEA based on RUNX1 (Hsa)
- egfr (epidermal growth factor receptor): marker via orthology, IEA based on EGFR (Hsa)
